dolichyl-phosphate beta-D-mannosyltransferase activity
Xenopus laevis, Gene Ontology annotations

Catalysis of the reaction: GDP-mannose + dolichyl phosphate = GDP + dolichyl D-mannosyl phosphate.

Identifier: GO:0004582
Synonyms: dolichol-phosphate-mannose synthase activity; DPM synthase activity
Parent terms: is a mannosyltransferase activity
Aspect: molecular function
Evidence codes: IEA electronic annotation; ISS sequence or structural similarity

Genes annotated directly (2):
- dpm1.S (dolichyl-phosphate mannosyltransferase polypeptide 1, catalytic subunit S homeolog): enables, IEA; ISS
- dpm1.L (dolichyl-phosphate mannosyltransferase polypeptide 1, catalytic subunit L homeolog): enables, IEA
